Structure: embryonic foregut sensory structure
Species: Drosophila melanogaster
Database: Alliance of Genome Resources curated wild-type expression
Description: Any internal compound sense organ (FBbt:00007236) that is part of some embryonic foregut (FBbt:00005606).
Identifier: FBbt:00005616
Parent terms: is a internal compound sense organ; part of embryonic foregut

Genes expressed here (43):
- aos (argos): (embryonic stage 13, RNA in situ); (embryonic stage 15, RNA in situ); 2 more
- ara (araucan): (embryonic stage 15, RNA in situ); (embryonic stage 13, RNA in situ); 2 more
- Atg13 (Autophagy-related 13): (embryonic stage 15, RNA in situ); (embryonic stage 14, RNA in situ); 2 more
- B-H1 (BarH1): (embryonic stage 13, RNA in situ); (embryonic stage 16, RNA in situ); 2 more
- boly (borrelly): (embryonic stage 16, RNA in situ); (embryonic stage 15, RNA in situ); 2 more
- bru3 (bruno 3): (embryonic stage 14, RNA in situ); (embryonic stage 13, RNA in situ); 2 more
- CG1273 (uncharacterized protein): (embryonic stage 13, RNA in situ); (embryonic stage 15, RNA in situ); 2 more
- CG14968 (uncharacterized protein): (embryonic stage 16, RNA in situ); (embryonic stage 14, RNA in situ); 2 more
- CG17124 (uncharacterized protein): (embryonic stage 15, RNA in situ); (embryonic stage 13, RNA in situ); 2 more
- CG17549 (uncharacterized protein): (embryonic stage 16, RNA in situ); (embryonic stage 15, RNA in situ); 2 more
- CG31036 (uncharacterized protein): (embryonic stage 15, RNA in situ); (embryonic stage 16, RNA in situ); 2 more
- CG32137 (uncharacterized protein): (embryonic stage 14, RNA in situ); (embryonic stage 13, RNA in situ); 2 more
- CG3257 (uncharacterized protein): (embryonic stage 14, RNA in situ); (embryonic stage 15, RNA in situ); 2 more
- CG3630 (uncharacterized protein): (embryonic stage 15, RNA in situ); (embryonic stage 13, RNA in situ); 2 more
- CG4829 (uncharacterized protein): (embryonic stage 15, RNA in situ); (embryonic stage 14, RNA in situ); 2 more
- CG6847 (uncharacterized protein): (embryonic stage 15, RNA in situ); (embryonic stage 13, RNA in situ); 2 more
- cpo (couch potato): (embryonic stage 15, RNA in situ); (embryonic stage 14, RNA in situ); 2 more
- Cpr49Ac (Cuticular protein 49Ac): (embryonic stage 13, RNA in situ); (embryonic stage 16, RNA in situ); 2 more
- Dap160 (Dynamin associated protein 160): (embryonic stage 15, RNA in situ); (embryonic stage 16, RNA in situ); 2 more
- dnd (dead end): (embryonic stage 15, RNA in situ); (embryonic stage 13, RNA in situ); 2 more
- e (ebony): (embryonic stage 16, RNA in situ); (embryonic stage 15, RNA in situ); 2 more
- eya (eyes absent): (embryonic stage 14, RNA in situ); (embryonic stage 15, RNA in situ); 2 more
- for (foraging): (embryonic stage 14, RNA in situ); (embryonic stage 16, RNA in situ); 2 more
- Fur1 (Furin 1): (embryonic stage 16, RNA in situ); (embryonic stage 13, RNA in situ); 2 more
- Gbeta13F (G protein beta subunit 13F): (embryonic stage 14, RNA in situ); (embryonic stage 15, RNA in situ); 2 more
- knrl (knirps-like): (embryonic stage 15, RNA in situ); (embryonic stage 13, RNA in situ); 2 more
- mew (multiple edematous wings): (embryonic stage 15, RNA in situ); (embryonic stage 16, RNA in situ); 2 more
- nAChRbeta3 (nicotinic Acetylcholine Receptor beta3): (embryonic stage 13, RNA in situ); (embryonic stage 16, RNA in situ); 2 more
- oaf (out at first): (embryonic stage 15, RNA in situ); (embryonic stage 14, RNA in situ); 2 more
- ome (omega): (embryonic stage 13, RNA in situ); (embryonic stage 16, RNA in situ); 2 more
- pdm2 (POU domain protein 2): (embryonic stage 15, RNA in situ); (embryonic stage 16, RNA in situ); 2 more
- Pif1A (PFTAIRE-interacting factor 1A): (embryonic stage 14, RNA in situ); (embryonic stage 15, RNA in situ); 2 more
- pot (papillote): (embryonic stage 14, RNA in situ); (embryonic stage 15, RNA in situ); 2 more
- prd (paired): (embryonic stage 16, RNA in situ); (embryonic stage 13, RNA in situ); 2 more
- pros (prospero): (embryonic stage 16, RNA in situ); (embryonic stage 14, RNA in situ); 2 more
- qsm (quasimodo): (embryonic stage 14, RNA in situ); (embryonic stage 15, RNA in situ); 2 more
- qtc (quick-to-court): (embryonic stage 15, RNA in situ); (embryonic stage 13, RNA in situ); 2 more
- sbb (scribbler): (embryonic stage 13, RNA in situ); (embryonic stage 16, RNA in situ); 2 more
- shg (shotgun): (embryonic stage 14, RNA in situ); (embryonic stage 16, RNA in situ); 2 more
- spir (spire): (embryonic stage 15, RNA in situ); (embryonic stage 13, RNA in situ); 2 more
- TfAP-2 (Transcription factor AP-2): (embryonic stage 15, RNA in situ); (embryonic stage 14, RNA in situ); 2 more
- toe (twin of eyg): (embryonic stage 13, RNA in situ); (embryonic stage 15, RNA in situ); 2 more
- trol (terribly reduced optic lobes): (embryonic stage 16, RNA in situ); (embryonic stage 14, RNA in situ); 2 more
